42069
Homo sapiens, miEAA, NPInter mature

microRNAs (55):
hsa-miR-106a-3p, hsa-miR-106b-3p, hsa-miR-1224-3p, hsa-miR-1271-3p, hsa-miR-142-3p, hsa-miR-143-3p, hsa-miR-144-3p, hsa-miR-146a-3p, hsa-miR-146b-5p, hsa-miR-16-1-3p, hsa-miR-181b-3p, hsa-miR-182-3p, hsa-miR-185-3p, hsa-miR-18a-3p, hsa-miR-18b-5p, hsa-miR-195-3p, hsa-miR-20b-3p, hsa-miR-216a-3p, hsa-miR-22-3p, hsa-miR-223-3p, hsa-miR-27b-3p, hsa-miR-28-3p, hsa-miR-300, hsa-miR-301b-3p, hsa-miR-3129-5p,
hsa-miR-361-3p, hsa-miR-370-3p, hsa-miR-381-3p, hsa-miR-409-5p, hsa-miR-423-5p, hsa-miR-425-5p, hsa-miR-4262, hsa-miR-4306, hsa-miR-431-5p, hsa-miR-433-3p, hsa-miR-4644, hsa-miR-4770, hsa-miR-485-3p, hsa-miR-488-3p, hsa-miR-489-3p, hsa-miR-491-3p, hsa-miR-493-5p, hsa-miR-501-3p, hsa-miR-502-5p, hsa-miR-519d-3p, hsa-miR-526b-3p, hsa-miR-532-3p, hsa-miR-542-3p, hsa-miR-5590-3p, hsa-miR-6088,
hsa-miR-6884-5p, hsa-miR-7153-5p, hsa-miR-876-5p, hsa-miR-93-3p, hsa-miR-96-5p
